Term: ICD10:G310
Species: Homo sapiens
Database: DISEASES (Jensen lab), knowledge channel; confidence from 1 to 5

Genes annotated directly (3):
- CHMP2B (charged multivesicular body protein 2B): confidence 5, MedlinePlus
- GRN (granulin precursor): confidence 5, MedlinePlus
- MAPT (microtubule associated protein tau): confidence 4, AmyCo | confidence 5, MedlinePlus
